# Hec, Cochlea

Organism: Mus musculus
Source: singleCellBase
Tissue: Cochlea

Markers, PMID 32404924 (1):
- Pmch (pro-melanin-concentrating hormone)

Papers: Characterization of the development of the Mouse cochlear epithelium at the single cell level
